Hif1a (hypoxia inducible factor 1, alpha subunit) (part 1 of 2)
Mus musculus, TFLink, small- and large-scale evidence

Targets (4189):
Aftph, Adsl, Sirt6, Rad54l2, Cep162, Birc2, Odc1, Dph3, Pfn1, Ube2a, Vdac1, Uqcc6, Hmox2, Socs2, Dnajc1, Nup188, Atp6v1h, Acsl4, Zfp598, Msh3, Mrto4, Sec62, Lif, Ext2, Psmd1,
Nudt5, Glrx5, Dyrk1a, Gm10762, Dclre1a, Terf2, Dusp5, Hacd2, Nusap1, Tra2a, Phf21a, Fscn1, Nfix, Chchd1, Susd3, Atg16l1, Fam169b, Baiap2, Slmap, Gpd2, Impdh1, Dusp22, Zfp821, Ifrd1, Mrpl39,
Tpgs2, Rwdd1, Pigt, Coa7, Diablo, Mtco1, Mrps21, Atad3a, Midn, Adam15, Atp1a1, Myo9a, Sub1, Abcb6, Foxk2, Fadd, Aunip, Asph, Gm42878, Satb1, Prdx1, Txndc11, Ptcd2, Med17, Tshz1,
Rsad1, Kdm5b, Uba2, Rab5if, Tmem39a, Isy1, Nomo1, Ncaph, Ccdc88b, 1600014C23Rik, Ttc33, Cdt1, Jpt2, Vcpkmt, Ap5m1, Rbm5, Cep44, Vmp1, Ticrr, Abca17, Ado, Rab6a, Ranbp2, Nt5dc1, Hsbp1,
Smpd2, Eif2ak3, Smarcad1, Wdfy3, Ykt6, Trps1, Traj21, Gas2l3, Fignl1, Slx9, Dus2, Acaca, 3110070M22Rik, Tmem42, Aldh7a1, Ube2d2a, Morn5, Mdm2, Gid4, Tram1, Cygb, Rhog, Ttc9c, Garem2, Ywhaz,
Epb41l4b, Il16, Nars2, Casz1, Sec61a2, Phospho1, Frat1, Casp3, Eps15, Slc6a6, Hyal2, Atr, Atl1, Cox15, Clcn3, Maip1, Snhg16, Gucd1, Lmln, Ube3c, H2ac13, Pmpca, Zswim7, Slc17a9, Set,
Foxk1, B3galt6, Ankle2, Ripk2, Selenbp1, Srsf10, Marchf6, Setd6, Pgm2l1, Cenpl, Dpm2, Vapa, Ufm1, Oscp1, Pigz, Dhx32, Dram2, Gm21981, Cdc25b, Tap1, Det1, Atad5, Mrpl57, G6pc1, Zc3h12d,
Txn2, Ppp1r11, Zkscan8, Rara, Pfkfb3, Ddit4, Rnf149, Camk2b, Rnf139, Dars2, Pgam1, H2ac23, Fcgr3, Adap1, Tlk1, Erc1, Emc1, Snai1, Kat6b, Sepsecs, Klhl20, Gm28778, Hat1, Prmt3, H4c1,
Nphp3, Eif4e2, Enkur, Rbl1, Dap3, Lig1, Srsf5, Homer1, Ywhah, Cct5, Entpd6, Galnt12, Cpm, Snrnp35, Cenatac, Tnks2, Ndufv3, Lmf1, Socs1, Oxsr1, Cdk17, Them4, Nudt13, Ergic3, Per1,
Nkiras2, Vmac, Tmem131, Cep104, Polr2a, Csnk1d, Ddhd2, Lasp1, Cpd, Knstrn, Prpf40b, Cish, Ccdc174, Nfat5, Dcaf4, Whamm, Bicd2, Siral2, Eif4g1, Mast4, Desi2, Primpol, Clec2d, Zbtb25, Usp5,
Atxn2, Pafah1b3, Cad, Ssh2, B4galnt1, Tsc22d1, Nop56, Crcp, Prkdc, Asl, Rbm39, Pigw, Seh1l, Fut10, Gm20449, Mus81, Cryz, Aak1, Slc15a4, Ube2g1, Galnt1, P4htm, Tmx4, Hdac4, Zbtb21,
Eif5, Ing1, Mcm3, Ugdh, Med13l, Rpl13, Usf3, Tmem87a, Cep19, Hnrnph3, Gm43302, Tecpr2, Eif4g2, Ndrg1, Tuba1c, Mlst8, Trpm8, Cul7, Pus1, Cops6, Hivep1, Thap2, Derl2, Panx1, Zfp395,
Foxp1, Alg12, Zfp523, Fnbp4, Smarce1, Ocel1, Ezh2, Nisch, Gpkow, Mdm4, Gtf2h5, Pus7, Ppp3r1, E2f3, Park7, Noc4l, Jak2, Pdia3, Nle1, Catsper2, Rpl6, Oxct1, Eif3h, Snx12, Sharpin,
Fip1l1, Sec24c, Calm1, Rplp0, Dctn4, Arf3, Mrps31, Cct8, Ap2m1, Cycs, Cdk5rap2, Eif2b5, Ctcf, Slc60a2b, Mapk1, Arid1b, Kdm3a, Slc12a6, Dnaaf19, Coro1a, Sap30, Pigp, Szrd1, Rock1, Skp1,
Cytip, Msi2, Tmem33, Rps15a, Sec22a, Nup210, Klhl6, Tmsb4x, Tmem74b, Etf1, Umad1, Hnrnpf, Slc9a8, Hccs, Lsm5, Peds1, Med9, Tmco1, Rnf170, Hmgcs1, Kxd1, Rhbdd3, Ino80, Nelfa, Eri3,
Sdr39u1, Ube2j2, Pgd, Lemd2, Fam234b, Gcc1, Cbln3, Plekhj1, Tmem97, Pemt, Tmed3, Tmem267, Dlx2, Ca7, Arsg, Micos10, Acp5, Epm2aip1, Rpl7a, Dgkq, Trmt112, Catspere2, Map3k8, Tex30, Csnk1a1,
Ier5, H2ac8, Mtr, Rbm48, Rpl13a, Ano6, Rex1bd, Ramac, Srcap, Mllt1, Ezr, Zfp623, Aco2, Vsir, Tufm, Vps25, Wdr89, Trbj1-6, Ptch1, Hk2, Zc3h10, Ddt, Uba6, Papola, Hagh,
Spata1, Tnrc6c, Snx1, Zdhhc9, Dsel, Polr1a, Inhca, Cdiptos, Eeig1, Cdc27, Stag1, Ppp4r2, Ubr5, Adam17, Rab10, Mrpl2, Macrod1, Casp9, Nsun2, Arrb2, Gm10720, Slc26a11, Ccdc57, Fam117b, Vangl2,
Terf1, BC024978, Ptpn22, Sgsh, Cuta, Srebf2, Sart3, Fstl3, Gemin4, Stx11, Dot1l, Rlf, Gatc, Ufsp2, Clp1, Erh, Zfp62, Lrif1, Fra10ac1, Trmt61a, Slc35e1, Zfp280c, Lrrc1, Rbm38, Aldoc,
Dpy19l4, Sh3gl1, Kri1, Ptbp1, Ech1, Myo7a, Rcbtb1, Ugp2, Llgl1, Mrpl40, Med13, Tmem179b, Ube2j1, Zfp451, Ap3m1, Cox5a, Gnpnat1, Tnfrsf23, Pik3ca, Rnpc3, Rp9, Mrpl54, Utp18, Recql4, Hira,
Senp6, Ccdc88a, Sod2, Kmt5b, Ca12, Il23r, Map9, Htra2, Dnajc16, Tagln2, Tasor2, Hnrnpa2b1, Fau, Nudt1, Arl10, Kdm3b, Ntmt1, Gm20431, Traj7, Plekhm3, Gck, Pak1ip1, Srpra, Rpl3, Ciz1,
Glcci1, Cdk4, Tsc22d2, Meaf6, Gna11, Senp5, Iscu, 1810049J17Rik, Actr3, Kif21b, Rps25, Snx5, Gaa, Adgrl2, Slf2, Klhl24, Tor1b, Plaa, Rgs14, Ap2b1, Cic, Gtf3c3, Lats1, Gne, Nmnat1,
H2ac21, Pafah2, Prim2, Itgb1, Gm5617, Xtbd1, Parp6, Asf1a, Noct, Tmem123, Drg1, Prkar2a, Opa1, Pced1a, Pgbd1, Mpp2, Zfp786, Klhl35, Dtx3l, Csrnp2, Wac, Khdc4, Dck, Tmem168, Edem1,
Styxl1, Dcaf6, Gsn, Tmem45a, Mindy2, Eef2k, Slc38a6, Il2ra, Mgat4b, Papss1, Gmpr2, Slc30a7, Dpp7, Hspa9, Fuca1, Ankrd6, Lag3, Gbp7, Zfp263, Ndufaf3, Mtbp, Tmem222, Uso1, Zswim8, Fbxl2,
Irak2, Per2, Taf11, Chmp7, Xrcc6, Vps26c, Plgrkt, Gipc1, Ddx49, Gm9958, Trbc2, Anapc13, Agfg2, Rnase4, Mrpl17, Ttll9, Vamp8, Fastk, Rprd2, Slc44a1, Taok1, Gbe1, Ctnnb1, Bag4, Arpc3,
Dnajc10, Poli, Nudt6, Ube2n, Eapp, Tuft1, Irf1, Surf4, Paxip1, Arhgap39, Pcf11, Prdm1, Dusp23, Cep135, Ppp1cc, Dnaja2, Dynlt4, Shld2, Kctd9, Ca9, Nptn, Bcor, Dohh, Zfp719, Fam168b,
Ids, Tor2a, Rab24, Fancf, Hnrnpu, Dcp1b, P2ry2, Kctd13, Cpsf1, Top2b, Comtd1, Trim25, Ppp1r3c, Slc35b2, Cbfb, Maf1, Mtnd6, Ccdc62, Septin10, Agpat5, Izumo4, Faap100, Dph7, Mrps2, Ppara,
Gphn, Pgs1, Mtnd3, Socs5, Dlst, E2f8, Ints12, Hipk3, Ccdc146, C2, Lmbr1l, Ttc41, Prss36, Gpatch8, Pik3r2, Pithd1, Irf2, Cab39, Gstcd, Tmed2, A930033H14Rik, Mxd4, Zswim9, Gatm, Bag6,
Eif3a, Zdhhc13, Slc19a2, Napepld, Crat, Ube2ql1, Sugct, Nbeal2, Zfp82, Lzic, Serac1, Slc16a3, Fbxo21, Arid2, Tmem43, Rdh10, Aaas, U2af2, Paxbp1, Myc, Per3, Pgf, Hk1, Abcb1b, Ankrd24,
Tnfrsf8, Akap13, Ints4, Vps72, Nsmce3, Qtman, Zfp282, Trim17, Tyw5, Magt1, Ccnh, Supt6, Slc25a46, Sgo1, Otud5, Efna1, Maskbp3, Afg3l1, Piga, Rps7, Rasgrp4, Sun1, Magoh, Fank1, Kif22,
Gapdh, Slc9a1, Fastkd3, Cyb561d1, Nadk2, Stkld1, Zfp553, Trak2, G2e3, Klf9, Brat1, Eprs1, Trp53inp1, Eef1akmt4, Ccnf, Polr2h, Chac2, Psmg2, Rps8, Usp24, Mbd3, Srsf1, Iqgap2, Atp5mc3, Akt1s1,
Snrk, Dll4, Mtss1, Rassf5, Cdk7, Ttc21a, Rpl10a, Katnbl1, Gm21738, Grsf1, Thnsl1, Trap1, Magohb, Hcst, Thg1l, Abi1, Cnot6l, Pde8a, Mrpl51, Braf, Rhoq, Sh2b3, Ppp2r2a, Zfp248, Srsf2,
Nedd9, Ogfod2, Nutf2, Tpt1, Ercc3, Ube2l3, Hey1, Scaf11, Gla, Huwe1, Tle3, Gpr180, Hes1, Ubl3, Dnaaf10, Fbxw11, Sypl1, Cul2, Psmb2, Nfkbiz, Cep57, 4933407L21Rik, Emsy, Thrb, Ocstamp,
Lamb2, Phf13, Letmd1, Vrk3, Ube2b, Eef1a1, Ubn1, Dnajc27, Cdc26, Mroh2a, Man2a2, Phykpl, Ss18l1, Acss2, Coq7, Abhd12, Rnft1, Cenpp, Fam162a, Jarid2, Tial1, Klhl28, Il27ra, Smim3, Ccdc47,
Agap2, Camsap2, Larp1b, Acvr1b, Sesn1, Dedd, Hmgn2, Uspl1, Atg101, Txnip, Ubc, Acp2, Nsun6, Mrpl44, Ift20, Puf60, Dcp1a, Nucks1, Cab39l, Zfp800, Foxo1, Nfatc2ip, Twnk, Txndc16, Zng1,
Krt14, Banp, Timm9, H2ac15, Arhgap12, Cggbp1, Abcc1, Zfp566, Ro60, Gas2l1, Srsf6, Bbs5, Ninj1, Esco2, Rmnd5b, Klf2, Hnrnpd, Retnla, Oat, Pura, H2-K1, Ncapd2, Ilk, Zfp280d, Lekr1,
Hsp90ab1, Psmb9, Immt, L3hypdh, Pvr, Kremen2, Sav1, Vps37a, C1qbp, P4ha2, Tec, Ube2i, Cluh, Hspa8, Etfbkmt, Nfkb2, Gipr, Exph5, Atf6b, Mfap1b, Clcc1, Zkscan3, Exosc4, Zfp608, Adamtsl5,
Mak16, Stx4a, Irf2bp2, Zfp644, Zranb3, Tk1, Atg9a, Wars1, Mnt, Abi2, Zfp467, Pdgfb, Atg2b, Foxn3, Eif3d, Vma12, Socs4, Jpt1, Ark2n, Tcerg1, Pole4, Dclre1b, Hmgxb4, Rpl36, Gcn1,
Lrp6, Rptor, Prrc2c, Shmt1, Ccl25, Mob1a, Snx13, Rhobtb1, Nfkbid, Btbd9, Sf1, Ppp4r3b, Cops7b, Mt1, Cds2, Traf6, Tpd52l2, Gng2, Myo19, Stxbp5, Maco1, Serf2, Spidr, Fchsd2, 1810010H24Rik,
Zmynd19, Pin1, Sh3glb1, Pgm2, Eif2s2, Cnot7, Tmbim4, Nup42, Cfap77, Bcorl1, Snrpd3, Tmem248, Vma22, Fam227b, Mims1, Mtln, Sipa1l1, Acot7, Krr1, Ndufs7, Glce, Nsl1, Scamp4, Lsm14a, Kdelr2,
Txnl4a, Zc3hav1, Elf1, Nr6a1, Ss18, Uba52, Katna1, Eif4a2, Slc7a6, Selenot, Akt3, Ncbp1, Pebp1, Hdgf, Traj16, Itpr3, Cnot4, Trip13, Urb2, Calcrl, Oard1, Ctr9, Ints6l, Sec61g, Lmbr1,
Plcxd1, Ddx6, Jmjd4, Zfp61, Cope, Tatdn1, Dhrs7, Mogat1, Prpf3, Bdp1, Marchf5, Zfp866, Ccdc85b, Mrpl45, Add3, Atrip, Zfp446, Snx21, Trp53rka, Agps, Ifrd2, Fxr1, Il17f, Mcur1, Tmem214,
Gtpbp1, Gtpbp2, Lrmda, Psmf1, Fbxo10, Tmem106b, Fkbp15, Gins3, A730061H03Rik, Lars2, Rnf130, Ptbp3, Hnrnpul1, Larp4b, Thoc3, Srrd, Slc30a9, Pbk, Matr3, Lclat1, Arap1, Pigyl, Insig1, Fbxo45, Ccdc59,
Luc7l, Dnajc2, Tpd52, Ciart, Pex14, Avp, Nup54, Bbx, Fbxo28, Gclc, Agbl3, Arc, Plaur, Tubb5, H2bc4, Sh3bp1, Spred1, Tnfrsf1b, Zc3h18, Tnf, Hspa5, Atl2, Ubxn1, Hipk1, Trmu,
Tpx2, Gtf2e1, Poldip3, Sccpdh, Tas1r1, Cyp1b1, Sptssa, Tent4a, Tet1, Furin, Scd2, Nrdc, Rai1, Cd2ap, Ube2s, E4f1, Rdm1, Pigl, Kdm5a, Zbtb49, Oxnad1, Trbj1-7, Elovl5, Uimc1, Pde4dip,
Rbm26, Frmd4a, Tiprl, Tor1aip2, Avpi1, Pcbp2, Ccdc77, Mmaa, Cers2, Ak4, Diaph1, Osbpl8, Dcun1d5, Mydgf, Exosc2, Gin1, Mettl28, Cep57l1, Cbll1, N4bp2l1, Tlk2, Rft1, Ssr1, Wipf2, Pdk3,
Ctsa, Slc25a39, Anapc5, Gdpd5, Ccdc107, Arhgdib, Hacd1, Gli1, Dcaf8, Mrpl34, Bdh1, Xpo1, Hycc1, Zfp384, Aldoa, H2ac6, Reps1, Tpgs1, Ptpn6, Mau2, Taf6l, Naa12, Ubr3, Ankle1, Mtrr,
Frat2, Ewsr1, Polg2, Tango6, Tbc1d15, Eef1b2, Mitd1, Vps13b, Fzr1, Micu1, Ncbp2as2, Dlg4, Rgl2, Ghitm, Syn3, Xrn1, Rpp38, Srrt, Zc3h11a, Mdh2, Mad1l1, Cdca3, Ostc, Mrpl30, Slc4a7,
Tbrg1, Klhl2, Agtpbp1, Jkamp, Cep78, Thop1, Gss, Tlx3, Mplkip, Prmt7, Mfap3l, Mcf2l, Orc3, Zfp40, Mtf1, Gpalpp1, B4galt7, Ptpn3, Smn1, Tsen54, Nae1, Brpf1, Mdfic, Zfp839, Ppp2r3d,
Sh3tc1, Raly, Rbks, Egr2, Yipf6, Nrf1, Hps6, Dnajc14, Alkbh5, Anxa2, Nhp2, Gbp6, Pabpc4, Adarb1, Gm10715, Crtc1, Sema4d, Gde1, Msl3, Cramp1, Tmem71, Commd3, Pgap6, Gnl3, Mix23,
Fmnl1, Niban2, Ttc19, Pex3, Mllt10, Dnaaf5, Gpc2, Ap1ar, Gatd3a, Gm43720, Zbtb45, Rnf126, Ppil6, Cflar, Ccdc126, Mif, Nopchap1, Senp2, Zbp1, Emc8, Tmx1, Hps4, Antkmt, Prmt5, Znhit3,
1810024B03Rik, Hnrnph2, Spata31e2, Lap3, Hpf1, Tmbim6, Nme7, Ndufs2, Tnfrsf4, Focad, Klhdc3, Eif1b, Pkn3, Trim8, Tbc1d10b, Atxn7l2, Pgp, Setdb2, Nup153, Pusl1, Ppp4r1, Psme3ip1, Rpl11, Bnip1, Rps29,
Gorasp2, Brd9, Slc25a11, Atp5f1b, Sec11a, Psmd5, Spink10, Mea1, Ndufb9, Pes1, Prr12, Top3a, Selenoi, Pals2, Spmip7, Ganab, Cept1, Iffo2, Rb1cc1, Czib, Lin54, Vdac3, Nedd4, Mtnd4, Kiaa0895,
Atg4b, Actn4, Ikzf4, Galnt11, Rpl5, Gatad2a, Armh3, Zbed4, Atf6, Cinp, Tssk6, Mfap3, Pip4p2, Eps15l1, Kmt2a, Ppp1r8, Cspp1, Ppme1, Ptpn4, Bclaf1, Dek, Smg6, Syncrip, Hsp90aa1, Pfkp,
Dpf1, Pgrmc2, Stx16, Tfrc, Cul5, Ubxn4, Tmem219, St7, Nars1, Slc25a3, Cenpu, Rpgrip1l, Rab26, Ikbkg, Zfp90, Atp5mf, Stat3, Afg3l2, Pate2, Nf2, Cdc42, Dhodh, Rpa1, Pus10, Auh,
Mlec, Hypk, Tm9sf2, B3gat3, Parn, Ap1g1, Mrpl20, Mknk2, Ccdc158, Dsn1, Tubb4b, Rrp15, Golga1, H1f5, Pmpcb, Nup50, Bcl2l11, Ipo8, Lrig1, Gtf3c4, Slc39a4, Birc6, Ep400, Sox4, Tmed9,
Zfc3h1, Exoc5, Chst10, Peak1, Rad17, Ipo11, Yif1b, Mfsd8, Tpp2, Kras, Hikeshi, Ccdc25, Aacs, Yod1, Brwd1, Tmem116, Aurkaip1, Rap2a, Dag1, Gm28047, Zfp672, Zfp677, Bet1l, Top1mt, Wdr81,
Rcc1, Utp3, Snx3, Tent4b, Tubgcp6, Bace1, Pcm1, Epx, Noa1, Prickle4, Rps9, Fam53a, Samd1, Srrm2, Smim14, Crebbp, Ndufa1, Grcc10, Dnajc15, Rasal2, Polr1h, Zfand5, Cdr2, Pa2g4, Adgre5,
Inpp5d, Cradd, Myo1g, Rbis, Ehmt2, Man1b1, Msrb1, Gtf2h3, Fam120a, Slc3a2, Zfp706, Ago2, Pofut1, Morf4l2, Cux1, Epn1, Cage1, Kmt2e, Pdhb, Jmjd6, Gpbp1l1, Brix1, Tasor, Asns, Zcchc2,
Ccdc124, Myocd, Gns, Wapl, Eif4b, Bms1, Gm7008, Dexi, Polr3g, Ankhd1, Pold1, Wbp1l, Tha1, H2ac7, Trp53bp2, Hipk2, Smurf1, Ndufaf7, Qki, Gm9903, Snx18, Egr4, Ets2, Hltf, Pcx,
Zbtb1, Tsc22d4, Btg1, Crem, Gtf2e2, Mrpl15, Ncapg, Zfp622, Espn, Prkcq, Tti2, Chchd7, Sec31a, Haspin, Castor1, Dnm1, Gtf2a1, Lnpep, Rev1, Gpam, Lrrc24, Fahd1, Yipf5, Nop53, Hmbs,
Ctsd, Fbxw8, Kif1b, Dedd2, Dzip1, Zranb2, Slc20a1, Mettl14, Caml, Gm10447, Wbp11, Pip4p1, Tut7, Ctdspl2, Spmip2, Stard4, Map4k2, Creld2, Tnfrsf25, Glyr1, Ubb, Sun2, Pank2, Rab7, Rfx5,
Bhlha15, Ssh1, Fbxw7, Etnk1, Nt5c3b, Sir2l1, Anapc11, Susd4, Pex11b, H2bc14, Ndel1, Tgif1, Zfp526, Orc5, Psma5, Rps19, Paip2, Galnt10, Aup1, Thap4, Npc1, Ankrd12, Mybl2, Rasd1, Pde4b,
Cox11, Sumo2, Gpr137c, Hrob, Khdrbs1, Cenpt, Bbs10, Hacl2, Gm10719, Ptgr2, Mff, Grk4, Sfr1, Xrn2, Taf4b, Elf4, Racgap1, Pold4, Tlcd1, Cep295, Cass4, Ehd1, Ngrn, Agbl5, 4930524J08Rik,
Yju2, Rgs16, Heg1, Amdhd2, Ppp6r3, Lrriq3, Mob3a, Dip2c, Wwp1, Pdk2, Gpr176, Msh6, Or12j3, Ppp2r5e, Sec16a, Nxf1, Mgarp, Prelid1, Ncoa2, Rsrp1, Krit1, Wrn, Pigv, Purb, Cacfd1,
4933406P04Rik, Trim11, Uqcc1, Insig2, 2310057M21Rik, Irf2bp1, H2-T24, Ndufa13, Lrrc14, Mdga1, Sqstm1, Slc35f5, Hsp90b1, Zfp607b, Rdh14, Tm9sf3, Dgat2, Trbj2-5, Tmem38a, Eif2a, Zfp771, Wdr25, Ccdc116, Epop, Wdr70,
Sh3bp5l, Tax1bp3, Plekhb2, Dync2h1, Cd200, Mrpl52, Ncoa7, Edf1, Mrps25, Ier3ip1, Cacybp, Alg1, Kdm4b, Mettl26, Dab2, Cyp20a1, Cdk12, Map3k7, Adpgk, Tomm6, Slc11a2, Mettl22, Pcid2, Hps5, Morn1,
Lmnb1, Erlec1, Iba57, Tmem107, Rnf5, Wdr36, Ost4, Ndufc2, Agpat1, Dhfr, U2surp, Mterf4, Polk, Zpbp, Mapk7, Uqcrc2, Uchl5, Apold1, Ogt, Plod2, Acly, Rbm4b, Lrpprc, Bcl9, Gm27029,
Cd6, Samtor, Rgs11, Vps51, Trmt2a, Carinh, Gtpbp6, Tbl1xr1, Ypel3, St3gal6, Spef1, Hcfc1r1, Ets1, Ciapin1, H1f4, Morf4l1, H2ax, Fmnl3, Orc1, Tlcd3a, Tab2, Eif4h, Prpsap1, Ddx18, Sdf4,
Fam13b, Zfp639, Klf7, Mtrf1l, H2ac22, Lhx2, Rab11a, Ddi2, Exosc8, Josd2, Abcf3, Rrp8, Dtnb, Cnot9, Hdhd2, Naa20, Mrps18b, Rbsn, Ciao1, Agpat2, Trir, Psmb3, Slc5a6, Ccnl1, Ubap2l,
Smyd4, Atg7, Rgs2, Crybg2, Kdm5c, Gm10190, Hlf, Pcbp1, Pfkfb4, Tmx3, Dbp, Vps33a, Gm10717, Gm11168, Polr1g, Kif16b, Nvl, Rabggta, Slc35a5, Ddx55, Cd164, Ccdc163, Dennd6b, Fbl, Topbp1,
Gpatch3, Ptges3l, Ctsc, Ubald1, Trbv1, Sumo1, Cep68, Plekhg2, Ing2, Mtcp1, Nt5c, Qdpr, Dhx8, Rpl22l1, Tstd2, Gtpbp4, Bcas3, Stard3nl, Acot9, Lsm14b, Psmg1, Lemd3, Trip11, D930048N14Rik, Lrrc45,
Ddx51, Alkbh2, Trabd, Cltc, Spsb3, Retreg2, Prdm4, Ptges3, Ercc6l2, Psmc3, Rps20, Baz1a, Stard3, Lsm1, Enho, Yae1d1, H2ac25, Ifngr1, Hspe1, Isg20l2, Pom121, Mycn, Tars1, Spata2, Vps29,
Zfp91, Rcor1, Ift140, Trib2, Sertad1, Prpf40a, Cers5, Fem1b, Setd5, Btg2, Ralb, Ppp1r12a, Adk, Ky, Atxn2l, Il6ra, Med27, Sesn2, Mcm3ap, Lpin1, Znfx1, Ksr1, Kansl3, Trim59, Mboat7,
Keap1, Dym, Kpna6, Trpm7, Gm5468, Poglut1, Tob1, Pikfyve, Prpf38b, Trappc6a, Nfxl1, Mrps18c, Tubgcp5, Xrcc3, Tomm34, Atp5mg, Commd10, Epm2a, Lrba, Agk, Cep63, Eif4g3, Ttll11, Cdkn2aip, Blcap,
Zfp219, Ung, Stt3a, Smg5, Fosl2, Rbm7, Siva1, Gmppa, Btbd19, Brd2, Rpl28, Psmd12, Gtf2h1, Cfap298, Mrps33, Wdr90, Snrnp25, Timm21, Kdm4c, Rsrc1, Qtrt2, Zfand2a, Pot1a, Slc48a1, Serp1,
Sf3b1, Ppm1l, Nr4a2, Ubl7, Rnf6, Rps10, Mrpl12, Pycr2, Lacc1, Synj1, Atmin, Sco1, Gramd4, Laptm5, Polr1has, Rap1b, Rps23, Fbxw5, Atg9b, Atraid, Guk1, Emc6, Nol9, Ecd, Alyref,
Plec, Zfp609, Slc27a4, Rfesd, Reep3, Fyttd1, Mrps7, Gnpat, Rer1, Ppp1r37, Atosa, Mark2, Anp32e, Ube2e3, Trmt1, Smarcc1, Znrf1, Mettl1, Rest, Lbh, Rgcc, Cfap54, Clhc1, Ncam1, Dhdh,
Kat6a, Lyar, Dcph1, Mbd5, Ska3, Ppp4r3a, Bud13, Jmjd1c, Dtwd1, Faap20, Lmna, G6pc3, Suco, Snrnp70, Cep85, Tmf1, Rac1, Lrrfip2, Ddx17, Ankrd17, Ifngr2, Mga, Riox1, Ggnbp2, Dglucy,
Slirp, Large1, Cplane1, Zc3h15, Socs3, Caps2, Tasp1, Glg1, Npat, Plekho2, Tgm2, Armc6, Sdccag8, Prr14l, Nagk, Atf5, Lss, Uhrf2, Pdxp, Lrp12, Slc61a1, Gpc6, Aip, Nacc1, Psmb6,
Krt18, Zfp94, Gm26938, Baz2b, Usp3, Rsph3b, Mrpl1, Ndufs4, Trdmt1, Stmn1, Zbed6, Ift172, Otud4, Pogk, Pigm, Map3k1, Elmo1, Rita1, Fem1a, Zscan22, Tfap4, Ltv1, Cdkl3, Rps19bp1, Ring1,
Stk25, Slc25a38, Mre11a, Rhot1, Taf12, Hnrnpa1, Ufl1, Anp32a, Pgap2, Usp28, Med8, Cdc5l, Zfp143, Bptf, Cdk5rap1, Atad1, Cpeb3, Dcps, Zbtb17, Gnb1, Sbno1, Smg9, Mapk6, Odad3, Vps11,
Nhlrc3, Dbnl, Txnl1, Recql, Ppp1r3e, Itfg2, Zfp518a, Slc39a9, Chd1, Wdr45b, Hey2, Ipo5, Prkch, Mcoln1, Septin7, B3galnt2, Kansl1, Arl5b, Slc68a2, Srd5a1, Pbrm1, Eif2s1, Cdk6, Rbbp6, Mrtfb,
Lin9, Sugp2, Fkbp1a, Adnp2, Mri1, Zfp668, Ccdc122, Sar1b, Unc5a, Kcnn4, Uckl1, Rreb1, Gstt1, Camta1, Cert1, Ist1, Kcnj4, Rpl27a, Vhl, Lztfl1, Ywhag, Ranbp1, Eif5b, Rnf167, Supv3l1
